Gene list: Trichofolliculoma
Species: Homo sapiens
Database: Enrichr library Rare Diseases AutoRIF ARCHS4 Predictions
Set type: genes associated with a disease
Resource: https://amp.pharm.mssm.edu/geneshot/

Genes (200):
RALGAPB, CDC42BPB, SLC26A2, ERBB3, TWF1, AXIN2, AJUBA, KRT8, MMP15, KLF5, YES1, PPFIBP1, SURF4, DST, CLDN7, PTTG1IP, ZDHHC20, GTF2IP4, DSG2, ARFGEF2, TEAD1, ZG16, AFDN, CLIC4, ENTPD8,
ANKRD52, ATP8B1, AOC1, PHGR1, DAB2IP, FUBP3, EIF4B, DAG1, CCDC47, CTNND1, CES2, POF1B, CLCA1, LRP5, CTNNA1, ISX, PRSS8, HDLBP, MYO1A, LAMB1, MYH14, NCKAP1, ITGAV, TM9SF3, LRATD2,
HNF4A, PRR15L, NRAS, CCDC85C, SLC26A3, ATRN, CDX1, TRIP12, SHROOM3, GPA33, RYK, TNPO1, ZFP91, HUWE1, LIMA1, MGAT4B, BAMBI, CLTC, SELENOP, UGGT1, TANC1, KIF5B, BCAR1, APP, KIF13A,
PTPRF, PTK7, PTPRH, SLC12A2, ADCY6, NEURL1B, FABP1, DOCK1, PTPN11, BLTP2, CGN, NDST1, ADGRG6, MOGAT2, ICMT, ROCK2, KTN1, PERP, SLC39A14, ACTN4, ITGB1, LAMC1, HECTD1, DYNC1H1, FAT1,
FZD6, SEMA4G, PTPRK, IPO7, TAOK2, CD2AP, MYO5B, CYP4F12, ALDH18A1, SEPTIN2, UBFD1, CDH17, DDR1, ZNF664, ARCN1, PDIA4, SLC9A2, GUCY2C, PLCB3, SH3BP4, RAD23B, PLCG1, CAPRIN1, NFE2L1, DSP,
JUP, DNMBP, TMEM54, MALL, TJP1, MISP, HPGD, KDELR2, NHERF4, ARHGEF16, CNOT12, VIL1, MYO1B, PANK3, CSDE1, IGSF3, MYO1D, GANAB, FLNB, IRS1, EIF4G1, LGALS4, SEPTIN10, EPS8L3, HEPH,
PLS1, SEC61A1, CTNNB1, SPTBN1, AFF4, TSPAN8, CLRN3, LAMB2, FAM168B, DLG5, MATN2, CDH1, MLEC, RRBP1, NOMO1, MUC13, ANKRD50, GNG12, MYO1C, SLC39A7, YAP1, CCDC68, SH3D19, HSD11B2, GTF2I,
CANX, LGR4, CKAP5, NEO1, CDX2, DLG1, CCND1, SPTAN1, CHD4, ADGRL2, DDB1, EFNB2, TRIO, GNA11, SRSF1, ITPRID2, ESRP2, ARHGEF12, EIF4G2, EPHB4, NHSL3, SLC38A2, FKBP9, ARHGAP35, ST14
